cardiac epithelial to mesenchymal transition
Bos taurus, Gene Ontology annotations

A transition where a cardiac epithelial cell loses apical/basolateral polarity, severs intercellular adhesive junctions, degrades basement membrane components and becomes a migratory mesenchymal cell.

Identifier: GO:0060317
Synonyms: heart epithelial to mesenchymal transition
Parent terms: is a epithelial to mesenchymal transition; part of heart morphogenesis
Child terms with annotated genes: epithelial to mesenchymal transition involved in endocardial cushion formation (3); endocardial cushion to mesenchymal transition (2)
Aspect: biological process
Evidence codes: IEA electronic annotation; ISS sequence or structural similarity

Genes annotated directly (5):
- NOTCH1 (notch receptor 1): involved in, IEA
- TGFBR1 (transforming growth factor beta receptor 1): involved in, ISS
- TGFB2 (transforming growth factor beta 2): involved in, ISS
- HEYL (hes related family bHLH transcription factor with YRPW motif like): involved in, IEA
- TGFBR3 (transforming growth factor beta receptor 3): involved in, IEA

Further genes annotated to more specific terms (4):
SNAI1, ENG, HAS2, EFNA1
